Gene set: KLHL18
Species: Homo sapiens
Database: Harmonizome dataset Pathway Commons Protein-Protein Interactions
Description: kelch-like family member 18.  (NCBI Entrez Gene Database, 23276)
Link: http://www.ncbi.nlm.nih.gov/gene/23276
Set type: interacting protein
Association: protein-protein associations from low-throughput or high-throughput protein-protein interaction data
Measurement: association by data aggregation

Genes (38):
BTBD2, COPS2, COPS3, COPS4, COPS5, COPS6, COPS7A, COPS7B, COPS8, CUL1, CUL2, CUL3, CUL4A, CUL4B, CUL5, DCAF1, DCAF11, DCAF4, DCUN1D1, DDB2, EEF1G, ERCC8, FBXO11, FBXO17, FBXO22,
GPS1, HNF4A, KLHL13, KLHL15, KLHL22, KLHL24, KLHL9, LRR1, LRRC14, NEDD8, SKP2, TOR1AIP2, UCHL3
